PMC7472860-mmc1.xlsx-Table B-P53 GPM TP53
Homo sapiens, Enrichr library Rummagene transcription factors

Study: PMC7472860
Set type: gene sets mined from supplementary tables of open-access papers
Resource: https://rummagene.com/

Genes (17):
- ALOX15B (arachidonate 15-lipoxygenase type B)
- DRAM1 (DNA damage regulated autophagy modulator 1)
- F2R (coagulation factor II thrombin receptor)
- FAS (Fas cell surface death receptor)
- FGF13 (fibroblast growth factor 13)
- IRAG2 (inositol 1,4,5-triphosphate receptor associated 2)
- LIF (LIF interleukin 6 family cytokine)
- NDRG1 (N-myc downstream regulated 1)
- NOL8 (nucleolar protein 8)
- NUPR1 (nuclear protein 1, transcriptional regulator)
- PDGFA (platelet derived growth factor subunit A)
- PRMT2 (protein arginine methyltransferase 2)
- PTPRE (protein tyrosine phosphatase receptor type E)
- TAP1 (transporter 1, ATP binding cassette subfamily B member)
- TPD52L1 (TPD52 like 1)
- TRAFD1 (TRAF-type zinc finger domain containing 1)
- VWA5A (von Willebrand factor A domain containing 5A)
